Gene list: PMC5318969-bjc2016426x9.xlsx-Sheet1-Supplementary Table S8 Differential Expression Analysis Results For The 154 Genes From The PAX8 Pathway Profiled In The HeyA8 Cell Line PAX8
Species: Homo sapiens
Database: Enrichr library Rummagene transcription factors
Study: PMC5318969
Set type: gene sets mined from supplementary tables of open-access papers
Resource: https://rummagene.com/

Genes (160):
ABLIM3, ACTN1, AHCYL1, ALCAM, ANXA7, APEX1, ARB2A, ASCL1, ATP1B4, ATP5MC1, BCL2, BDNF, BEND4, BHLHE22, BNC2, CALD1, CAMK1D, CCDC24, CCNA2, CDC6, CGB1, CGB2, CGB3, CGB5, CGB7,
CGB8, CHUK, CLSTN1, CLTC, CNTN6, CREB1, CSH1, CSH2, CSHL1, CTNNB1, CXCL9, DHFR, DHFR2, DIO1, DIO2, DIO3, DLG2, DNAI1, E2F1, ELK4, ELMO3, EML1, EP300, FAM219A, FEZF2,
FSHB, GABRA1, GABRG2, GARIN1B, GGN, GH1, GH2, GPC4, GPR27, GREM2, HCN2, HDAC1, HDAC2, HIVEP1, HNRNPA0, HOXA9, HOXB4, HOXB5, HOXB7, HOXB8, HOXD12, HOXD8, HPN, HR, IARS1,
ID2, JADE1, JMJD1C, KLHL13, KPNA2, L1CAM, LHB, LHFPL1, MAN1C1, MAP2K5, MCM3, MNT, MYBPC1, MYF5, MYO18A, NCAM1, NECAB3, NEUROD6, NEUROG1, NKX2-1, NOL4, NPM3, NR1D1, NRG1, NRGN,
NUCLEOLIN, OLFM2, OSBPL7, PAK1IP1, PAPPA, PAX2, PAXIP1, PDZD7, PIK3R3, POU2AF1, POU4F3, PPM1A, PPP2R2B, PRL, PTCH1, PTF1A, PUM2, PURA, RARB, RB1, RBM39, RELCH, RERG, RGS12, RHOBTB1,
RHOQ, RNF220, RPLP2, RSBN1, SERINC1, SFXN3, SH3GL3, SLC25A28, SLC5A5, SMAD3, SP6, SRPK2, SUPT16H, TAF5, TANK, TCF7L2, TEK, TERT, TG, TGFB1, TIA1, TLE4, TMEM255A, TMTC2, TNF,
TPO, TRERF1, TSHB, TSPAN2, TWIST1, UNK, WBP2, WNT4, WT1, ZNF385B
